Organism: Homo sapiens
Source: miEAA, miRPathDB GO Biological process mature

microRNAs (2):
hsa-miR-143-3p, hsa-miR-199a-3p

microRNA set: estrogen metabolic process
